# RHOXF1 (Rhox homeobox family member 1)

Organism: Homo sapiens
Source: ChEA3 tissue library, brain
Content: genes co-expressed with the factor in samples of this tissue

Co-expressed genes (300):
ZNF965P, OR7E15P, RP11-399F4.1, CR769776.3, RP11-260A9.1, RNF144B, OR5BP1P, ABCD1P2, RP11-50O21.1, CH507-396I9.7, RP11-417N10.3, RP4-728D4.3, MTND2P29, RP11-477J21.2, RP11-190A12.7, RP5-859M6.1, THUMPD1P1, MYADML2, ASB5, RP11-707M1.1, RSPO2, DAP3P1, SLC18A2, RP11-696L21.2, SLC35D3,
ALDH1A1, PIN1P1, GOLGA6L7, EEF1DP4, SLC6A3, TMEM94, ZNF815P, KLHL1, RP11-546M4.1, PDZD8, MTND4P12, TMEM255A, NDUFA5P5, SV2C, NTSR1, IFNWP4, AC097523.3, CCL5, RP11-486A14.1, SERPINB9, BPIFB2, RP11-846F4.10, FAR2P3, ATP6V0B, SYNGR3,
CAPZA3, TDRD6, RP11-548K12.7, AC254560.1, CKMT1B, UCN, AC007679.1, TH, DNER, KRT8P42, C5orf63, OR10H1, RP11-93H12.3, RP11-404K5.2, VWC2, STK33P1, CDIP1, AC016717.1, ZFAND5, CELF4, KCNJ6, CFAP65, DNASE1L2, RSPO4, NIFKP4,
CIMIP2C, EPHA10, MFSD6, RP11-97C18.1, PRRT4, YIPF4, BUB3, CNPY1, TRIM42, AC004945.1, GABRG2, SGSM1, OR51I2, DBIP1, RP1-232L24.1, INMT, CHRNA4, CAMK2N2, RP11-217O12.1, TNFRSF21, AC010154.2, DYNC1I1, THUMPD2, NPTN, HAGHL,
GOLGA8J, FBXO2, CCNI2, OCM2, RAB40A, AC004158.1, MAN2A2, RHBDD2, ACHE, CH17-478G19.2, UCHL1, PABPC1L2B, SMIM10L2B, PDXP, CLEC4G, VAMP2, SPATA31C2, CTXN3, RP11-566K19.5, RPL18P11, CEND1, RTL9, RP11-371A22.1, CTB-2L9.1, SNX10,
CCDC85A, KLC1, CES4A, CHMP4BP1, RETREG1, AC115115.4, LL0XNC01-16G2.1, FLCN, TAAR6, RP11-478B11.2, RGS11, ENPP7P14, MAP7D2, SMIM10L2A, RALYL, NYAP2, RP11-124L9.6, LYSMD2, CD82, ANKK1, MOAP1, HRH3, OSTM1, SYNPO2L, STXBP1,
RPL7AP7, SCOC, KCNH4, NAP1L5, RP11-552E4.5, PCDHA1, DDC, TERF2IP, RP11-325K19.3, CALY, PID1, RET, SPACA9, PA2G4P1, FBXL15, PCDHA13, PNMA8B, PDE6G, NPDC1, CHSY3, KCND3, NAP1L2, SLITRK4, CNTD1, CLRN3,
ATP6V0C, SYBU, SSTR1, YWHAB, ELAVL2, SNCG, CORO6, PDZRN4, HNRNPA1P40, RAB3A, NME7, ADAMDEC1, RP4-673D20.6, SLC7A4, MAP1LC3A, ATP6V0A1, SLC25A48, GOLGA8N, CNIH3, MTRNR2L4, VAV1, PRDM2, TMCC3, STIP1P3, FAM131C,
ASAH2B, CPEB1, ARHGDIG, ECE2, FOXH1, TBKBP1, MT-ND4L, GPI, SMPX, ASB12, RCAN2, FAM43B, AL354828.2, MAGEE1, GOLGA6A, MAP3K2, GSG1L, MAPK8IP2, WARS1P1, DNAJC12, ABTB3, RP4-809F4.1, ENO2, WBP2, CYP4X1,
RP11-848P1.7, SPR, RAB12, RUSC1, NDRG4, SNCB, RTN1, TPRG1L, ATP13A2, GPT, ANKRD29, CPNE5, SNCA, RIMS2, RP4-777G9.1, RPL13AP17, PNMA3, GIMAP1-GIMAP5, NEURL1, RP11-599B13.8, TRIM39, SH3GL3, QDPR, MYH14, GP1BB,
RP5-1100E15.4, FAM220A, MOB3A, RUNDC3A, MAP1LC3B, PLCXD3, RPL35AP15, AKIRIN1P1, FBXO44, DNAJC6, VTI1BP2, DUSP8P5, MYH7B, AC073150.6, GLRA3, RILP, SLC33A2, RP11-350G24.2, SELENOM, ATP6V0E2, THY1, CDH8, PGR, CTD-2012J19.2, RNF6,
ATP6V0D1, MTATP6P1, TAFA3, RPL34P34, SELP, BLCAP, EN1, ARMCX2, SCAMP5, GBE1, ABC13-47488600E17.1, CRHR1, ENTPD6, SCPEP1, TMEM130, SLC4A3, TOR1B, KIF3C, ETV2, CAMK2B, STMN3, ACOT7, CARMIL2, ZNF587P1, HPGD
